# Familial progressive hyper- and hypopigmentation ORPHA:280628

Organism: Homo sapiens
Source: Enrichr library Orphanet Augmented 2021
Set type: genes associated with a disease
Resource: http://www.orphadata.org/

Genes (101):
- DST (dystonin)
- SH3RF1 (SH3 domain containing ring finger 1)
- BCAR1 (BCAR1 scaffold protein, Cas family member)
- CHST3 (carbohydrate sulfotransferase 3)
- LYPD6 (LY6/PLAUR domain containing 6)
- LIFR (LIF receptor subunit alpha)
- MAGI1 (membrane associated guanylate kinase, WW and PDZ domain containing 1)
- CAMSAP2 (calmodulin regulated spectrin associated protein family member 2)
- PTPRG (protein tyrosine phosphatase receptor type G)
- MYO1B (myosin IB)
- KITLG (KIT ligand)
- NCKAP1 (NCK associated protein 1)
- EPS8 (EGFR pathway substrate 8, signaling adaptor)
- LURAP1L (leucine rich adaptor protein 1 like)
- RASAL2 (RAS protein activator like 2)
- PTPN21 (protein tyrosine phosphatase non-receptor type 21)
- S100A16 (S100 calcium binding protein A16)
- SH3BP4 (SH3 domain binding protein 4)
- PARVA (parvin alpha)
- ENAH (ENAH actin regulator)
- PALLD (palladin, cytoskeletal associated protein)
- THAP10 (THAP domain containing 10)
- FAT1 (FAT atypical cadherin 1)
- UACA (uveal autoantigen with coiled-coil domains and ankyrin repeats)
- RAPH1 (Ras association (RalGDS/AF-6) and pleckstrin homology domains 1)
- CTNNA1 (catenin alpha 1)
- CCN1 (cellular communication network factor 1)
- LAMB2 (laminin subunit beta 2)
- LRP11 (LDL receptor related protein 11)
- MET (MET proto-oncogene, receptor tyrosine kinase)
- EFNB2 (ephrin B2)
- LAMB1 (laminin subunit beta 1)
- EPB41L1 (erythrocyte membrane protein band 4.1 like 1)
- CTTN (cortactin)
- DOCK1 (dedicator of cytokinesis 1)
- APP (amyloid beta precursor protein)
- TPBG (trophoblast glycoprotein)
- AMOTL2 (angiomotin like 2)
- PSD3 (pleckstrin and Sec7 domain containing 3)
- KIAA1217 (KIAA1217)
- ZNF112 (zinc finger protein 112)
- EPHA2 (EPH receptor A2)
- MID1 (midline 1)
- CTNND1 (catenin delta 1)
- ANTXR1 (ANTXR cell adhesion molecule 1)
- LIMCH1 (LIM and calponin homology domains 1)
- RND3 (Rho family GTPase 3)
- PTGFRN (prostaglandin F2 receptor inhibitor)
- YAP1 (Yes1 associated transcriptional regulator)
- EGFR (epidermal growth factor receptor)
- CAP2 (cyclase associated actin cytoskeleton regulatory protein 2)
- UNC13B (unc-13 homolog B)
- SNX7 (sorting nexin 7)
- CD276 (CD276 molecule)
- CDC42BPB (CDC42 binding protein kinase beta)
- CTTNBP2NL (CTTNBP2 N-terminal like)
- APBB2 (amyloid beta precursor protein binding family B member 2)
- PTPRF (protein tyrosine phosphatase receptor type F)
- PLK2 (polo like kinase 2)
- TANC1 (tetratricopeptide repeat, ankyrin repeat and coiled-coil containing 1)
- SHROOM3 (shroom family member 3)
- RBFOX2 (RNA binding fox-1 homolog 2)
- FKBP9 (FKBP prolyl isomerase 9)
- SEPTIN10 (septin 10)
- FRMD6 (FERM domain containing 6)
- DDAH1 (dimethylarginine dimethylaminohydrolase 1)
- RHBDF1 (rhomboid 5 homolog 1)
- SERTAD4 (SERTA domain containing 4)
- TEAD1 (TEA domain transcription factor 1)
- PCDH7 (protocadherin 7)
- HSPA12A (heat shock protein family A (Hsp70) member 12A)
- CDR2L (cerebellar degeneration related protein 2 like)
- SH3D19 (SH3 domain containing 19)
- COL12A1 (collagen type XII alpha 1 chain)
- FERMT2 (FERM domain containing kindlin 2)
- SOX9 (SRY-box transcription factor 9)
- ADCY6 (adenylate cyclase 6)
- CDC42BPA (CDC42 binding protein kinase alpha)
- PRRG1 (proline rich and Gla domain 1)
- ERRFI1 (ERBB receptor feedback inhibitor 1)
- GNG12 (G protein subunit gamma 12)
- LRIG3 (leucine rich repeats and immunoglobulin like domains 3)
- NR2F2 (nuclear receptor subfamily 2 group F member 2)
- GPX8 (glutathione peroxidase 8 (putative))
- ITGAV (integrin subunit alpha V)
- PLS3 (plastin 3)
- SCARA3 (scavenger receptor class A member 3)
- ASPH (aspartate beta-hydroxylase)
- LGR4 (leucine rich repeat containing G protein-coupled receptor 4)
- SH3PXD2B (SH3 and PX domains 2B)
- DAB2IP (DAB2 interacting protein)
- STARD13 (StAR related lipid transfer domain containing 13)
- ASAP2 (ArfGAP with SH3 domain, ankyrin repeat and PH domain 2)
- TJP1 (tight junction protein 1)
- NUAK1 (NUAK family kinase 1)
- LAMC1 (laminin subunit gamma 1)
- PLOD2 (procollagen-lysine,2-oxoglutarate 5-dioxygenase 2)
- CCND1 (cyclin D1)
- WWTR1 (WW domain containing transcription regulator 1)
- PPIC (peptidylprolyl isomerase C)
- RAI14 (retinoic acid induced 14)
